Organism: Homo sapiens
Source: Harmonizome dataset COMPARTMENTS Curated Protein Localization Evidence Scores
Set type: cellular component
Association: protein-cellular component associations by integrating evidence from manual literature curation
Measurement: association by literature curation

Genes (102):
MPHOSPH8, H2AB3, H2AB1, H2AB2, H3-3A, H2AC25, H3-3B, H2BC9, H2BC8, H2BC17, H4C15, H4C14, H2BC10, H2BC21, H1-9P, H2BC15, H2BC14, H2BC13, H2BC4, H2BC3, H2BC7, H2BC6, H2BC11, MACROH2A1, TNP1,
H4C5, H4C6, H4C12, H4C16, H4C2, H4C3, H4C11, H4C4, H4C9, H4C8, H4C13, KAT6B, H4C1, H2BC1, TCF3, IRF4, H2AC12, H2AC6, H2AC18, H2AC4, CENPA, H2AC21, H2AC20, H2AC19, H2AC8,
H2BW2, H2AC1, H2AC11, H2BC12, H2AC13, H2AC16, H2AC17, H2AC15, H3C14, H2AC14, H3C13, H2BW1, H2AC7, H3C15, H3C8, H3C2, H2AJ, H2AZ1, H2AX, H2AZ2, H3-5, PRM2, PRM3, PRM1, TNP2,
H4C7, H3C3, H3C1, H2BC5, H2BC26, H2BC18, H3-4, H3C11, MACROH2A2, H3C7, H3C4, H3C6, H3C12, H3C10, H1-6, KAT6A, ASXL2, SHPRH, H1-3, H1-4, H1-1, H1-5, H1-2, H1-8, H1-0,
H1-10, HP1BP3

Gene list: dna bending complex
A protein-DNA complex that contains DNA in combination with a protein which binds to and bends DNA. Often plays a role in DNA compaction. (Gene Ontology, GO_1990104)
